Organism: Drosophila melanogaster
Source: Alliance of Genome Resources curated wild-type expression

Genes expressed here (15):
- pros (prospero): (embryonic stage 11, immunohistochemistry) PMID:16631157
- en (engrailed): (embryonic stage 11, immunohistochemistry) PMID:16631157
- cas (castor): (embryonic stage 11, immunohistochemistry) PMID:16631157
- Ank2 (Ankyrin 2): (embryonic stage 13, immunohistochemistry) PMID:10844021
- ase (asense): (embryonic stage 11, RNA in situ) PMID:16631157
- sc (scute): (embryonic stage 11, immunohistochemistry) PMID:21558367; (embryonic stage 10, immunohistochemistry) PMID:21558367
- Hem (HEM-protein): (embryonic stage 11, in situ reporter) PMID:10766742; (embryonic stage 13, in situ reporter) PMID:10766742; 2 more
- spdo (sanpodo): (embryonic stage 11, immunohistochemistry) PMID:16631157
- spir (spire): (embryonic stage 14, RNA in situ) PMID:22129300
- lov (jim lovell): (embryonic stage 11, RNA in situ) PMID:16631157
- elav (embryonic lethal abnormal vision): (embryonic stage 11, immunohistochemistry) PMID:16631157
- wor (worniu): (embryonic stage 11, RNA in situ) PMID:16631157
- l(1)sc (lethal of scute): (embryonic stage 11, immunohistochemistry) PMID:21558367; (embryonic stage 10, immunohistochemistry) PMID:21558367
- ab (abrupt): (embryonic stage, protein expression) PMID:7498790; (embryonic stage 9, in situ reporter) PMID:7498790; 7 more
- zfh1 (Zn finger homeodomain 1): (embryonic stage 11, RNA in situ) PMID:16631157

Further genes annotated to more specific terms (2):
- ac (achaete)
- numb (numb)

Structure: VUM precursor
Midline precursor neuroblast of the ventral nerve cord located posteriorly to MP3 precursor and anteriorly to MNB neuroblast. It divides once, during embryonic development, to give rise to one motorneuron and one interneuron. There are 3 VUM precursors in each segment (MP4-6).
Identifier: FBbt:00001428
Parent terms: is a embryonic ventral midline neuroblast
Child terms with annotated genes: mid VUM precursor (3); anterior VUM precursor (5)
